GO term: secretory dimeric IgA immunoglobulin complex
Species: Mus musculus
Database: Gene Ontology annotations
Description: A dimeric form of secretory IgA immunoglobulin complex.
Identifier: GO:0071752
Synonyms: secretory dimeric IgA antibody
Parent terms: is a dimeric IgA immunoglobulin complex; is a secretory IgA immunoglobulin complex
Aspect: cellular component
Evidence codes: IEA electronic annotation; ISO sequence orthology

Genes annotated directly (2):
- Igha (immunoglobulin heavy constant alpha): part of, ISO
- Jchain (immunoglobulin joining chain): part of, IEA; ISO
